Organism: Mus musculus
Source: Alliance of Genome Resources curated wild-type expression
Aspect: anatomical structure

Genes expressed here (2):
- Aldh1a3 (aldehyde dehydrogenase family 1, subfamily A3): (TS14, RNA in situ) PMID:11959834
- Pax6 (paired box 6): (TS14, RNA in situ) PMID:1687460

Structure: optic eminence surface ectoderm
Identifier: EMAPA:16539
Synonyms: optic eminence ectoderm
Parent terms: part of optic eminence; part of eye surface ectoderm
